Zeb2 (zinc finger E-box binding homeobox 2)
Mus musculus, TFLink, small-scale evidence

Targets (2):
- Ocln (occludin): inferred by curator [TRRUST]; PMID 24573695, 29087512
- Cdh1 (cadherin 1): inferred by curator [TRRUST]; PMID 20682777, 22775504, 17615296, 12714599, 12761851, 29087512 and 1 more
